# supraspliceosomal complex

Organism: Mus musculus
Source: Gene Ontology annotations
Aspect: cellular component
Evidence codes: IEA electronic annotation; ISO sequence orthology; ISS sequence or structural similarity

Multicomponent complex of RNA and proteins that is composed of four active spliceosomes, termed native spliceosomes, connected to each other by the pre-mRNA. The supraspliceosome is the nuclear machine where the pre-mRNA processing takes place, like the 5'-end capping, 3'-end cleavage, splicing and editing.

Genes annotated directly (5):
- Upf1 (UPF1 RNA helicase and ATPase): part of, IEA; ISO
- Gm7324 (predicted gene 7324): part of, ISO
- Rbmxl1 (RNA binding motif protein, X-linked like-1): part of, ISS; ISO
- Adar (adenosine deaminase, RNA-specific): part of, ISS; IEA; ISO
- Rbmx (RNA binding motif protein, X chromosome): part of, ISO

Identifier: GO:0044530
Synonyms: supraspliceosome complex
Parent terms: is a spliceosomal complex
